Organism: Homo sapiens
Source: Harmonizome
Protein-protein interactions from low-throughput or high-throughput studies aggregated by Pathway Commons from the following databases: Reactome, NCI Pathways, PhosphoSite, HumanCyc, HPRD, PANTHER, DIP, BioGRID, IntAct, BIND, Transfac, MiRTarBase, Drugbank, Recon X, Comparative Toxicogenomics Database, and KEGG

## ZDHHC12
zinc finger, DHHC-type containing 12.  (NCBI Entrez Gene Database, 84885)
Genes: NRF1, RXRB, UBC

## ZBTB39
zinc finger and BTB domain containing 39.  (NCBI Entrez Gene Database, 9880)
Genes: ELAVL1, UBC

## DAGLA
diacylglycerol lipase, alpha. This gene encodes a diacylglycerol lipase. The encoded enzyme is involved in the biosynthesis of the endocannabinoid 2-arachidonoyl-glycerol.[provided by RefSeq, Nov 2010] (NCBI Entrez Gene Database, 747)
Genes: CNR1

## CCDC144NL
coiled-coil domain containing 144 family, N-terminal like.  (NCBI Entrez Gene Database, 339184)
Genes: APP

## ACOXL
acyl-CoA oxidase-like.  (NCBI Entrez Gene Database, 55289)
Genes: CUL1

## DDX60
DEAD (Asp-Glu-Ala-Asp) box polypeptide 60.  (NCBI Entrez Gene Database, 55601)
Genes: EGFR, UBC

## ALPK1
alpha-kinase 1. This gene encodes an alpha kinase. Mice which were homozygous for disrupted copies of this gene exhibited coordination defects (PMID: 21208416). Multiple transcript variants encoding different isoforms have been found for this gene. [provided by RefSeq, Dec 2011] (NCBI Entrez Gene Database, 80216)
Genes: HSP90AA1, HSP90AB1

## SLC25A34
solute carrier family 25, member 34. SLC25A34 belongs to the SLC25 family of mitochondrial carrier proteins (Haitina et al., 2006 [PubMed 16949250]).[supplied by OMIM, Mar 2008] (NCBI Entrez Gene Database, 284723)
Genes: ABCA1

## HAGH
hydroxyacylglutathione hydrolase. The enzyme encoded by this gene is classified as a thiolesterase and is responsible for the hydrolysis of S-lactoyl-glutathione to reduced glutathione and D-lactate. Three transcript variants encoding different isoforms have been found for this gene. [provided by RefSeq, Oct 2013] (NCBI Entrez Gene Database, 3029)
Genes: APP, BAG3, BST2, MYOC, TERF2IP, UBC

## SLC25A37
solute carrier family 25 (mitochondrial iron transporter), member 37. SLC25A37 is a solute carrier localized in the mitochondrial inner membrane. It functions as an essential iron importer for the synthesis of mitochondrial heme and iron-sulfur clusters (summary by Chen et al., 2009 [PubMed 19805291]).[supplied by OMIM, Jan 2011] (NCBI Entrez Gene Database, 51312)
Genes: ELAVL1, FXN, ISCU, LYRM4, NFS1

## AGR3
anterior gradient 3.  (NCBI Entrez Gene Database, 155465)
Genes: ASB10, DAG1, LYPD3, UBQLN1

## WDR54
WD repeat domain 54.  (NCBI Entrez Gene Database, 84058)
Genes: UBC

## SVEP1
sushi, von Willebrand factor type A, EGF and pentraxin domain containing 1.  (NCBI Entrez Gene Database, 79987)
Genes: ATF7IP, SKIL, SMAD3, SMAD9, ZFYVE9

## BTG4
B-cell translocation gene 4. The protein encoded by this gene is a member of the BTG/Tob family. This family has structurally related proteins that appear to have antiproliferative properties. This encoded protein can induce G1 arrest in the cell cycle. [provided by RefSeq, Jul 2008] (NCBI Entrez Gene Database, 54766)
Genes: RNF19B, UBC

## ATOH8
atonal homolog 8 (Drosophila).  (NCBI Entrez Gene Database, 84913)
Genes: CYP3A5, TCF3

## RASGEF1A
RasGEF domain family, member 1A.  (NCBI Entrez Gene Database, 221002)
Genes: NEDD4

## ZNF611
zinc finger protein 611.  (NCBI Entrez Gene Database, 81856)
Genes: NRF1, UBC

## ATP6V0D2
ATPase, H+ transporting, lysosomal 38kDa, V0 subunit d2.  (NCBI Entrez Gene Database, 245972)
Genes: ADRM1, AGO3, NDUFB8, RBM15B, RPS3

## METTL2A
methyltransferase like 2A.  (NCBI Entrez Gene Database, 339175)
Genes: ELAVL1, MAPK6, UBC

## KIAA2018
KIAA2018.  (NCBI Entrez Gene Database, 205717)
Genes: NFYC

## GOLGA8O
golgin A8 family, member O.  (NCBI Entrez Gene Database, 728047)
Genes: UBC

## SLC40A1
solute carrier family 40 (iron-regulated transporter), member 1. The protein encoded by this gene is a cell membrane protein that may be involved in iron export from duodenal epithelial cells. Defects in this gene are a cause of hemochromatosis type 4 (HFE4). [provided by RefSeq, Jul 2008] (NCBI Entrez Gene Database, 30061)
Genes: APP, CP, GOLM1, HAMP, TF, UBC

## SDR42E1
short chain dehydrogenase/reductase family 42E, member 1.  (NCBI Entrez Gene Database, 93517)
Genes: SRPK2, UBC

## ZC3H10
zinc finger CCCH-type containing 10.  (NCBI Entrez Gene Database, 84872)
Genes: ATXN1, CAND1, DAZAP2, HNF4A, RBPMS

## ATP13A3
ATPase type 13A3. ATP13A3 is a member of the P-type ATPase family of proteins that transport a variety of cations across membranes. Other P-type ATPases include ATP7B (MIM 606882) and ATP7A (MIM 300011).[supplied by OMIM, Aug 2008] (NCBI Entrez Gene Database, 79572)
Genes: UBC

## GUCA1C
guanylate cyclase activator 1C.  (NCBI Entrez Gene Database, 9626)
Genes: PRKG1, PRKG2

## ABHD14B
abhydrolase domain containing 14B.  (NCBI Entrez Gene Database, 84836)
Genes: UBC

## PTPMT1
protein tyrosine phosphatase, mitochondrial 1.  (NCBI Entrez Gene Database, 114971)
Genes: COPS5, FBXO6, MAPK6, MDFI, TAB1, UBC

## TRIML2
tripartite motif family-like 2. This gene encodes a member of the tri-partite motif (TRIM) family of proteins. This protein may be regulated by the tumor suppressor p53 and may regulate p53 through the enhancement of p53 SUMOylation. Alternative splicing results in multiple transcript variants. [provided by RefSeq, Dec 2014] (NCBI Entrez Gene Database, 205860)
Genes: SUMO2

## TMEM14A
transmembrane protein 14A.  (NCBI Entrez Gene Database, 28978)
Genes: CLN8, CREB3, ELAVL1, NRF1, SRPK2, USP18


Collection: Pathway Commons Protein-Protein Interactions
